# DNA replication

Organism: Saccharomyces cerevisiae
Source: YeastEnrichr library KEGG 2019
Set type: genes taking part in a curated pathway

Genes (31):
POL2 MCM2 RFC3 PRI2 PRI1 MCM5 DPB2 RFC5 RFA1 POL32 POL1 RFA2 MCM6 POL3 POL12 CDC9 POL31 RFC1 RFC4 DPB4 MCM3 DPB3 RFC2 DNA2 MCM4
POL30 RAD27 MCM7 DLS1 RNH1 RNH201
